Organism: Mus musculus
Source: TFLink, small- and large-scale evidence (part 2 of 3)

Targets, continued:
Eya2, Tia1, Itga3, Fth1, Tpk1, Stxbp1, Trpm7, Clint1, Ppm1j, Kctd21, Pdf, Eny2, Psma1, Or9r3, Sirt2, Arl1, Tmem216, Cnksr1, Gusb, Mkks, Nusap1, Gfra4, Styx, Plcb4, Tmem203,
Urb2, Med31, Zfp715, Ppp1r14a, Trp73, Lmo7, Tm7sf3, Erp29, Sqor, Smad2, Tmc6, Dydc1, Tbpl1, Agbl3, Ppara, Slc25a23, Ptgs2, Tapbp, Cntln, Tmem132a, Aak1, Dlx4, Twf2, Cep68, Zfp109,
Vamp4, Otud3, Usp47, Uchl1, Cdpf1, Secisbp2l, Map1s, Spats2, Lin52, Ppm1l, Hapln2, Ptpro, Vezt, Lrrc46, Tbc1d2, Kpnb1, Zfp710, Krt7, Mdm4, Insc, Asrgl1, Fbxo27, Tmem63a, Mapk7, F2rl3,
Elavl3, Rxylt1, Ube2z, Gls2, Zfp566, Mov10, Snrpa1, Vgll4, Lpcat1, Mtmr2, Slc25a22, Actg1, Cdkl5, Gid4, Ppp4r3b, Fhod1, Timm17a, Supv3l1, Mtif3, Ypel3, Msrb3, Trpm6, Cep192, Gk5, Lrp1,
Sec31a, Zranb2, Tmem260, Slc35b3, Gabrq, Cyp2r1, Zeb1, Mboat7, Ric3, Dgcr8, Sash1, Itprip, Jakmip3, Aco2, Fignl2, Nip7, Smad5, Alppl2, Xrcc6, Insig2, Clic4, Dbnl, 1600014C23Rik, Selenof, Fbxl18,
Pdcd2l, Ndufa6, Serf2, Ptch2, Akt2, Mrps18a, Zap70, Ipo9, Mideas, Lrrtm1, Ano1, Ubtd1, Xrn2, Gas2l3, Hcn3, Kcnh3, Actr1b, Prr15l, Wnt3, Saal1, Bag5, Ppp2ca, Pcbp1, Rpn1, Foxp1,
Tox2, Tmbim1, Mrps23, Msh5, Rab9b, Gm26920, Prr3, Slco3a1, Dnajc22, Arl4a, Usp5, Wdtc1, Carmil1, Mtrf1l, Glis1, Dab2ip, Slc45a4, Zfp740, Slc5a6, Polr2e, Cc2d1b, Csrnp2, Lingo1, Muc1, Prkab1,
Zfp354c, Cdc42ep5, H1f2, Rab1b, Acot12, Mmgt1, Palm3, Nmrk1, Rpain, Flt3, Hipk1, Fgf13, 2310061I04Rik, Zfp583, Scarb2, Ankrd33b, Orai2, Stx6, Gpr25, Sclt1, Dsg2, Garnl3, Ogfod2, Gse1, Galnt17,
Rbck1, Abcb1a, Lypd2, Eda, Zfp709, Fam3a, Dtx4, Copg2, Atp1b3, Vps8, Prkcz, Jag1, Entpd3, Arpc5l, Pard6b, Ttll6, Snx25, Zscan12, Rpl27a, Cux1, Kctd13, Nat10, Tldc2, Rars2, Trbj2-4,
Atad3a, Palld, Plpp2, Sowahd, Fam161a, Tes, Tom1l1, Cdc42se1, Adat3, Ldhd, Ddx20, Amt, Lrrc8d, Ttk, 1810010H24Rik, Foxa2, Trim63, Rarg, Chordc1, Slc38a1, Nhsl2, Mrtfb, Tnfrsf9, Man2b2, Arfgef3,
Qsox1, Piwil2, Commd1b, Slc43a3, Pms1, Eeig2, Tsfm, Trmt10a, Arid3b, 9130213A22Rik, Rab3a, Rack1, Robo2, Men1, Ikbke, Rgs6, Nacad, Smcr8, Gngt2, Galk2, Cdyl, Snrpd2, Ggt1, Pacsin2, Mrpl2,
Piwil1, Tuba1b, Borcs7, Brd3, Taf4b, Elac1, Kmt5b, Agtr1a, Rps6kc1, Atxn7l2, Uggt2, Vwa3b, Aen, Wdr75, Cyb5rl, Nt5c3, Klhl26, Pithd1, Ap1g1, Diras2, Tbc1d4, Pmepa1, Mrpl44, Cep104, Slain1,
Ubl5, Zhx2, Dvl1, Ccdc97, Por, Mast1, Oser1, Abhd14a, Teddm2, Rbp1, Ablim2, Plekhf1, Wapl, Nadsyn1, Ntn1, Ttpal, Lrp1b, Fads6, Cfap410, Spag6, Spout1, Prkar2b, Ece2, Dock3, Rhbdf1,
Gm10840, Rps25, Gm10715, Cldn10, Abca16, Bacc1, Micall1, Flcn, Rnaseh2a, Nipsnap3a, Crat, Galk1, Iqck, Ercc4, Sobp, Etnk2, Plcb1, Ceacam16, Slc12a9, Pglyrp1, Crtc3, Net1, Nol9, Ror2, Arfgap1,
Arrdc3, Rpl7, Pnpla3, Inpp4a, Gm11733, Serinc1, Ssb, Nudt1, Zbtb47, Sharpin, Nfib, Ca7, Sec61b, Tspyl2, Larp4b, Cfap97, Lrrc8c, Slc6a4, Meis1, Mta2, Cyhr1, Vipr1, Phf1, Ldlrad4, Krt1,
Fbxo33, Mrpl21, Sergef, Cplx2, Rad51c, Slc15a4, Slc9a5, Atp6v0d1, Tdh, Ina, Jmjd6, Trmt11, Ktn1, Plekhh3, Sema6c, Htr2c, Mapda, Cdc37l1, Slc19a1, Ring1, Mdfic, Nfxl1, Ralgapa2, Hes7, Pgbd5,
Hmx3, Mfge8, Izumo1, Itpkc, Ppm1g, Meox1, Uap1, Stxbp5, Rprm, Ndufb5, Smurf2, Sdf4, C1qtnf4, Sumo2, Derl3, Lrrd1, Eif3i, Kntc1, Pfkfb2, Garem2, Gramd4, Cyfip2, Cd55b, Tenm3, Arl4c,
Cbll1, Ddx54, Gpr6, Armc9, Xylt2, Rap2a, Cpt1b, Vta1, Exoc3, B3glct, Adamts18, Ckm, Rprd2, Dcun1d2, Dtx3, Nnt, Fyb1, Ccdc30, Fignl1, Slc25a53, Pakap, Tulp1, Pkmyt1, Kcnh1, Gpt,
Pigyl, Ets1, Arhgap24, Mov10l1, 1700028K03Rik, Rac3, Grik2, Mdp1, Nf2, Atpaf2, Cops7a, Suv39h2, Enkd1, Cct7, Kdsr, B4gat1, B4galt4, Prlh, Cdip1, Lpgat1, Stx17, Atxn1, Rab27a, Lif, Ildr2,
Nags, Hadhb, H2bc12, Mapkap1, Gm5127, Traf1, Ogg1, Mbtd1, Brip1, Sulf1, Crabp2, Srpra, Reps1, Ankra2, Shc4, Pigt, Ulk2, Gpsm2, Slc25a54, Krtap12-23, Aebp1, Usp4, Cwf19l1, Nlrc5, Atp5f1e,
Drd1, Il1r1, Xxylt1, Megf8, Mrpl49, Fmnl1, Fasn, Metap1d, D130043K22Rik, Usp48, Dzank1, Anxa3, Nipa2, Ankrd13c, Thap7, Sack1h, Cit, Zfp142, Dhx32, Gpc2, Rasal2, Tk2, Sik3, Htr6, Zfp647,
Pola2, Ndst1, Zdhhc23, Golga5, Zic3, Rps20, Slc39a7, Rchy1, Ecpas, Frmd8, Tpm2, Hk2, Rgs14, Nrg4, Tmem184a, Tgfbr1, Ankrd13d, Cstf3, Wdr4, Defb45, Brox, Macf1, Pisd, Bcl11a, Uhmk1,
Ppt1, Kalrn, Fkrp, Nudt9, Sptssa, Lat2, Hook3, Atg2a, Zfp112, Trub2, Pcbd1, Arsa, Gm20662, Raet1e, Impdh1, Tsga10, Trib1, Nmbr, Capn2, Smg6, Shoc2, Slc35d3, Hnrnpll, Cebpg, Dcaf11,
Rcc1, Sorl1, Bend6, Zfhx3, Myzap, Cfap58, P2rx5, Brf2, Fau, Alyref, Rpap2, Tfeb, Rnf141, 2410002F23Rik, Qrfprl, Rtn4rl1, Aup1, Cwc15, Septin2, Drc3, Golph3, Cnst, Add1, Il21r, Cnot6l,
Gm28036, Nsd3, Synj1, Rps6ka1, Exosc2, Pla2g6, Aldoa, Plekha3, Cyp26a1, Cdc14b, Gars1, Actr3b, Aurka, Faap100, Zfp292, Lztr1, Mmp28, Ndufs2, Asns, Bcap29, Ddx19b, Vdac2, Bloc1s1, Slc29a2, Lca5,
Sike1, Abca3, Cldn4, Ttc21b, Plekhg1, Sbspon, Lyst, Peds1, Naa60, Tor1b, Sart3, Eno3, Tpt1, Nubpl, Tex12, Ppid, Abhd17a, Ptpn6, Foxq1, Dek, Gpr160, Usb1, Zfp28, Ampd2, Shc3,
Atn1, Ltbr, Katnip, Zfand5, Sec22b, Fah, Uchl5, Tecpr1, Matcap1, Shisa9, Arhgef37, Gpr176, Naxd, Rce1, Traf6, Olfml2a, Pmaip1, Gnai3, Gng5, Kdf1, Thsd4, Hdhd5, Sdccag8, Fcho2, Stt3a,
Ccdc169, Vkorc1l1, Mybl2, Npc1, Aph1b, Col2a1, Ier3, Lrrk2, Radil, Artn, Myh14, Stk38, Unc5c, Chmp5, Tbk1, Vgll2, Prdm16, Fam234b, St13, Memo1, Ankrd9, Baiap2l2, Eps8, Morn2, Man1a2,
Sucla2, Cirbp, Ldhb, Hmgcl, Dguok, Pax8, Gm43720, Wdr54, Pwp1, Gmpr, Myl6b, Scamp4, Gfod2, Pde5a, Trim39, Pak6, Lpcat2, Ocln, Niban1, Pax6, Hnrnpm, Ddrgk1, Ndufaf3, Tamm41, Tnpo2,
Psmg4, Slc6a21, Tktl1, Slc37a4, A330017A19Rik, Mlxip, Tns1, Lrrc7, Erg28, Vstm2b, Ankrd40, Adam8, Bckdhb, Sys1, Fam171a1, Rnf32, Tgfb1, Cep70, Nfkbid, Tmem164, Ankrd54, Gm17535, Slc18a2, Prtn3, Polr3d,
Ttc28, Plcl2, Rgs22, Psmc2, Vwa5b2, Unk, Cog6, Col15a1, 5730507C01Rik, Olfm1, Ro60, Ndrg4, Rwdd2a, Rhbdd2, Tbc1d5, Tmem106a, Rpa3, C2cd5, Cltb, Ica1l, Farsa, Cpsf1, Npepps, Zfp639, Nek2,
Spred1, Rab35, Slc7a8, Mtmr3, Hmgcll1, Ptma, Carhsp1, Stard10, Usp24, Grin2b, Slc9a2, Sstr2, Ino80c, Fndc11, Zfp882, Plk2, Fbxl14, Gtf2h2, Slc35d1, Tmem106b, Serpine2, Casp8, Capn1, Spata4, Sycp2,
Slc37a2, Nhlrc2, Ido1, Npy, Fam241b, Slc3a2, Zwilch, Mrfap1, Gdpgp1, Tac1, Apbb2, Pabir1, Prkag1, Plce1, Cdk5rap3, Kcne1, Usp15, Stx16, Ap3m1, Zar1, Nemp1, Krtap4-26, Mrps2, Kcna4, Zscan25,
Csnk1d, Cap1, Emilin3, Lfng, Rapgef3, Mtus1, Pank4, Ddt, Pgpep1l, Fam161b, Crbn, Tg, U2af2, Ap5m1, Tbc1d10a, Haus2, Tbc1d1, Phf21a, Ids, Nckap5l, Psmb2, Kif23, Dll3, Ferry3, Trip6,
B4galt3, Hic2, Ptpn18, Tmem62, Trp53rka, Zdhhc12, Ago2, Recql, Pgbd1, Rfc5, Sdad1, Fam227b, Bcl2l1, Hyls1, Twsg1, Nle1, Ercc2, Ostm1, Reck, St7l, Mri1, Fus, Lrrc28, Rhno1, Grb10,
Creg1, Chd6, Gm43552, Smu1, Fbxo24, Zc3h10, Mrpl37, Nyap1, Prkar1a, P3h1, Trnt1, Tspan31, Mgat1, Npm1, Rnf10, Prickle2, Rnf6, Got1, Rc3h2, Azi2, Ran, Mrpl10, Nisch, Lgalsl, Exoc8,
Ssr4, Nnat, Agxt, Cfap77, Rasl2-9, Dnajc2, Gm9945, Usp34, Smagp, Pabpc4, Llgl1, Or5b3, Abhd4, Fancc, Sra1, Diaph1, Klhl36, Slc35b1, Ago3, Rmnd1, Cnn2, Cramp1, Tenm2, Wiz, Ruvbl2,
Nck1, Smap1, Napepld, BC049762, Fbxo39, Zc3h11a, Rab37, Nexn, Slc8b1, Mpv17l2, Sox8, Fgf18, Kbtbd12, Timm8b, Gm4707, Styxl1, Rufy3, Hormad1, Ptpn1, Vps16, R3hdm2, Strbp, Inpp5a, Loricrin, Nup210,
Lrp11, Synrg, Tuba1c, Tmem178b, Dyrk2, Scn8a, Mcidas, Ranbp17, Rraga, Rexo2, Dnttip2, Dnajb1, Tmem132e, Stk25, Qtman, Polr2j, Ssbp1, Apln, Tnfsfm13, Ube2i, Ezh1, Zbtb8os, Senp2, Shisal1, Ybx3,
Lhx2, Zfp36l2, Pnma3, Papolb, Lbhd1, Josd2, Ephb1, Frmd4a, Trmt2a, Ube2g2, Hrh3, Adgra2, Nkapl, Tmem117, Slc16a3, Xpa, Stxbp4, Tbx3, Tfrc, Slc35f5, Cep112, Kctd10, Wdr73, Arid1a, Gpr135,
Sfrp2, Meioc, Map9, Nufip2, Arhgdia, Mpdu1, Arhgap8, Calm2, Mpzl1, Gm9776, Prr23a2, Atp5po, Zfp420, Nipbl, Tspan9, Zc3h15, Flt3l, Calr, Igsf9b, Rora, Alpl, Hhex, Gpm6b, Adgrb1, Gtf2h1,
Sco2, Tesmin, Apmap, Slc4a8, Zrsr2-ps1, Casc3, Hoxc9, Fbxo5, Bsg, Nlrp6, Atp5mc2, Acvr2a, Smad1, Rhoj, Kif16b, Rbm15b, Zc3hav1l, Pbld1, Eed, Adprh, Cecr2, Pde4a, Fbxo6, Dnm3, Vopp1,
4931422A03Rik, Gne, Lamb3, Cbr1, Myo6, Col4a3, G2e3, Kbtbd2, Usp30, Dynlrb1, Colgalt1, Ipmk, Msln, Ssbp2, Cop1, Hs3st1, Engase, Tspan14, Tmem229b, Gapvd1, Gm28374, Rnf145, Bscl2, Arhgap35, Rnf121,
Pafah1b2, Tppp, Ankrd24, Kcnk2, Myo10, Herpud1, Cdt1, Ctxnd1, Pgs1, Zfp697, Ociad1, Tmem86a, Pjvk, Cox11, Sall4, Efcab6, Metrnl, Coro7, Atg4b, Mitf, Alg2, Hnrnpu, Ddx17, Mrpl46, Stk38l,
Suclg1, Safb2, Ash1l, Ptpra, Rpl15, Slc16a8, Lima1, Enah, Asl, Tmem51, Luc7l, Gsc2, Ucp2, Clip2, Hexb, Pik3r1, Cacnb3, Ftsj3, Adam12, Arhgap11a, Rgs2, Tex30, Ghr, Gm28038, Afap1l2,
Rcbtb1, Malsu1, Syne4, Cbfa2t2, Trp53rkb, Tcta, Dmc1, Rps13, Cenpu, Kcns3, Oasl1, Msh6, Vcf1, Yrdc, Elapor1, Ttc9c, Bmf, Ap3b2, Stx3, Mpzl2, Slc4a1, Fgd6, Depp1, Per2, Zfp850,
Grin1, Pum1, Tspan5, Ppp1r9a, Arsg, Tapt1, Cox20, Hmgb2, Ttc7b, Cebpd, Gm26620, Shroom3, Btg1, Bora, Mansc1, Anln, Abat, Rin3, Akt3, Tbl3, Sgpp1, Scrib, Aig1, Cdipt, Rptor,
Kmt2d, Prkaa1, Rtca, Lenep, Rflnb, Prr15, Slc25a39, Zmynd19, Arid3a, Mkln1, Mid2, Ryk, Trp53i13, Lrig1, Tmem64, Ubald1, Arpc2, Coq10b, Tle1, Gtf3c1, Pdcd6ip, Trim11, Unc80, Mtfr1l, Bcas2,
Mgarp, Gtf2ird1, Dip2c, Chrna4, Tspyl5, Col9a3, Cdk1, Rictor, Map3k5, Rundc3a, Klhdc10, Ston2, Hebp1, Rock2, Vti1a, Dis3l2, Atp11b, Tmprss6, Bmpr1a, Dap3, Coq8a, Ptchd1, Rasgef1c, Rnf19a, Camsap1,
Reep6, Bloc1s3, Gm10308, Bag6, Ralbp1, Kctd1, Ppp4r3a, Nkx1-1, Fen1, Rfx7, Sap30, Abcg2, Itsn2, Gprin1, Notch1, Epn3, Ndufb6, Gm10720, Tmem171, Scyl1, Rab10, Otub2, Ccdc162, Lrrc8e, Zfp207,
Mad2l1, Sgsm3, Gda, Dusp26, Ubxn8, Macroh2a1, Sde2, Cdc37, Rer1, Actr5, Gpc1, Lysmd2, Nkiras2, Lmx1a, Vars2, Zbtb25, Cd81, Lsm14a, Mapk1ip1l, Dand5, Pfn2, Mxra7, Hcn4, A730049H05Rik, Zbtb32,
Spats1, Nupr2, Kirrel1, Phf6, Zfp266, Zfp784, Igf1, Wwox, Gmcl1, Spns1, Castor2, Sstr4, Znhit3, Phlda2, Ubr7, Sypl1, Gnmt, Traf7, Mn1, Cep170b, Rab26, Tjp1, Ap1s3, Erap1, Cisd1,
Fmnl2, Prrg3, Cfap161, Kcnj2, Rpp21, Stox1, Dhx8, Mtarc2, Ctdsp2, Rasgrp3, Tet2, Ccnd2, Pappa2, Avl9, Arhgef10l, Cacna2d3, Parvb, Chmp6, Ube4b, Osbp, Hes6, Thsd7a, Kbtbd3, Cdh4, Ralgapb,
Eid2, Kcnj8, Hadha, Clcf1, Rccd1, Hrh1, Gm28047, Met, Cttn, Akip1, Slc25a40, Slc25a29, Esrra, Rere, Plppr3, Mpdz, Rprd1b, Hells, Lypd1, Hsd17b7, Rusf1, Mrps17, Tmem88, Kcnt2, Ice1,
Otud4, Fam110c, Nucb2, Ndrg3, Clcn5, Dcaf12l2, Rogdi, Ptges, Maff, Psmg3, Vsig1, Derl1, Rbl1, Ptpa, Dnpep, Ptprm, Ptgs1, Mthfd2l, Srpk1, Pou4f3, Celf5, Asnsd1, Hspa5, Tbc1d22a, Gm5468,
Pxylp1, Sart1, Rxrb, Taok1, Plxnc1, Lime1, Ankrd44, Gmeb1, Rabl3, Cdk13, Tcf4, Cdv3, Kmt2e, Pphln1, Aldh18a1, Pus7l, Rabgap1l, Uspl1, Foxn3, Chek1, Ccdc38, Pex5, Ccl22, Fubp3, Ldha,
Acat2, Myl12a, Armc6, Ero1b, Cbx7, Galnt2, Zdhhc2, Nemp2, Sh3gl1, Kif5b, Ppm1h, Tox4, Ppp1r16b, Alkbh5, Pygo2, A930002H24Rik, Zim1, Hectd4, Acox3, Nudt18, Ppm1a, Mettl25, Exog, Bad, Homer1,
F2r, Lamc3, Ufd1, Nmnat3, Hoxa6, Mis12, Tomm70a, Tfdp2, Ambra1, Srsf6, Chic2, Camk2b, Dync1h1, Snrpe, Sema4c, Ttn, Abcc9, Katnal1, Inafm2, Ccl25, Pdgfc, Ccdc63, Scaf4, Rpl7a, Srp9,
Etv5, 6820408C15Rik, Smim19, Zbtb2, Map3k12, Slc25a10, Dock10, Ipo13, Vwa2, Slc41a1, Scmh1, Ybx2, Gnptg, Kansl1l, Miox, Cog2, Cpe, Kif26b, Mlph, Mrps10, Zfp426, Tlk1, Zfp597, Kmt5a, Chpf2,
Izumo4, Ago1, Bloc1s5, Shisa4, Pdss2, Ppfibp2, Ihh, Gabra1, Chmp4b, Kcp, Adamts5, Tmem120a, Sin3a, Gm28043, Ccdc8, Cnp, Gab1, Stk31, Tdrd5, Gtf2i, D630045J12Rik, Dbp, Uqcrc2, Nktr, Zfp607b,
Cobll1, Clock, Rdm1, Litaf, Eaf2, Tnnt2, Usp49, Ints12, Myc, 6430550D23Rik, Hipk3, Dnaja4, Cops7b, Naa16, Prune2, Zfp609, Fmnl3, Apob, Ppp2r5a, Tpbg, Smarcd1, Ndufab1, Lep, Bnip3l, Cracdl,
Pik3cb, Ost4, Nptx1, Ankle2, Ate1, Ubap2l, Gas1, Gpr173, Cog8, Ripor3, Klf16, Kif26a, Hexim2, Rrp1b, Tbck, Cdc42bpb, Cct8, Rnf41, Fancf, Lama5, Sel1l3, Arl5a, Slc36a1, Azin2, Cend1,
Iqce, Xpo6, Rad50, Pcolce, Babam2, Pigz, Snap91, Kcnj12, Gemin7, Ndufc2, Abl2, Saxo4, Dock5, Gnl1, Fam174c, Ints11, Tfap2c, Oxld1, Rnf2, Crhr1, Lrrc8b, Grk4, Cadps2, Mrc2, Ift172,
Sun2, Zfp106, Uso1, Maml2, Ranbp1, Synm, Fhod3, Mrpl30, Rps6ka4, Ppp1r26, Arhgap25, Grk2, Slc27a2, Khdc4, Prkd3, Icmt, Rpl26, Vps54, Pank2, Tmem198, Ddost, Kif12, Nfkb2, Bpnt1, Eef1b2,
Slc37a3, Ccbe1, Hpca, Ndufaf5, Gm29427, Bmpr1b, Rhpn2, Rhof, Ipo8, Rai14, Fbxo22, Fat1, Fastkd5, Wdr25, Rpl19, Abhd12, Procr, Ube2a, Mrpl39, Ctr9, Mtfmt, Pts, Fosl2, Arhgap44, Adad1,
P2ry6, Srrd, Spsb4, Tex15, Scnn1g, Lypd6, Arhgap39, Tet3, Ppdpf, Arid1b, St3gal4, Btbd1, Mocs3, Cacna2d4, Syt6, Hdhd2, Notch4, Urm1, Brpf3, Dmtn, Wdr81, St18, Ppp4r1, Cebpb, Fancg,
Ccdc148, Lsamp, Washc5, Mme, Arl3, Pak3, Relt, Ncaph2, Golga2, E2f3, Atp6v1d, Zfp296, Gnb3, Samd8, Scg5, Gm10549, Cmtm6, Mif, Hoxd1, Alkbh2, Fam131b, Gria4, Rpf2, Tsc22d4, Sult3a2,
Col11a1, Plscr1, Mia2, Ezr, Snrpb2, Echs1, Tubg2, Unc50, Ralb, Mapkbp1, Gadd45b, Robo3, Tedc2, Mxi1, Naa35, Dram2, Eps15, Eif5b, Spg11, Cacybp, Mrpl9, Rpl30, Mef2a, Espnl, Cr2,
Kctd9, Pias4, Ark2c, Il13ra1, Paxbp1, Leprotl1, Usp13, Bhlhe23, Ift46, St7, Klhl17, Dlgap1, Rtkn, Ctnnd2, Pgr15l, Exoc6b, Dvl3, Hnrnpd, Cwc22, Fryl, Npdc1, Hlcs, Zmynd11, Pcbp2, Ap2b1,
Lig1, Pou4f1, Cacna1h, Hmgb1, Tgfa, Thap2, Cidea, Adss2, Sdr42e1, Arl4d, Npm3, Lrrk1, Zfp507, Chit1, Fhl1, Ptp4a1, Hspb2, Ubb, Atmin, Zfp956, Fa2h, Rsph10b, Akt1s1, Ube2e3, Adgb,
D330020A13Rik, Aasdhppt, Suds3, Rbm25, Myo5c, Hormad2, Setd6, Hecw2, Zw10, A130057D12Rik, Kctd15, Nat9, Appbp2, Vps13d, Man2a2, Hmgcr, Nup214, Klf11, Ca8, Jade2, Rgs7, Efcc1, Agl, Rnf4, Cfap210,
Lmf2, Ift57, Prkar1b, Pprc1, Limch1, Ttbk2, Wif1, Phyhipl, Runx2, Herc3, Fam131a, Spdya, Gcat, Itgav, Gpr156, Nme4, Pclo, Stambpl1, Upk3a, Gm5134, Tssk3, 9430015G10Rik, Tsn, Ogfod1, Rnf216,
B930094E09Rik, Prkcq, Ndufb8, Slc12a5, Lrrc20, Rcor3, Prrc2c, Ccpg1, Fastkd1, Daglb, Kpna2, Esrp2, Npepl1, Mctp1, Stag2, Wdr31, AU040320, Rplp0, Wdr44, Cpne5, Dlk2, Aldh4a1, Zfp598, Plxna4, Rpl13a,
P2rx7, Slc31a1, Zfx, Stau2, Pdcl3, Cdc42, Exosc3, Lhfpl2, Chek2, Zfp382, Nmt2, Jam3, Ep300, Plagl1, Mrpl57, Actr3, Fbxo25, Dsp, Cyb5d1, Cse1l, Erbin, Csf2, Hnf1b, Dmrta2, Bbc3,
Nup85, Pip5k1b, Tmem42, Npffr1, Rapgef1, Adamtsl4, Luc7l2, Washc4, Nuak2, Ak4, Rbpj, Sh3d19, Asb3, Ctdspl2, Cldn7, Celf3, Isca2, Dpp4, Mon1a, Gata4, Zcchc14, Pdpk1, Rnf8, Ccdc73, Pbx2,
L3mbtl2, Btbd6, Timp4, Zkscan3, Gstcd, 8030441M13Rik, Evx1, Taf4, Szt2, Fam149a, Jak1, Rfc1, Vdac3, Ddhd1, Map4k3, Ppm1e, Majin, Cdc5l, Fam220a, Rgs12, Arhgef11, Cped1, Ndufc1, Saraf, Atf5,
Ptpn13, Otulin, Ascc2, Eftud2, Wdr19, Mettl9, Atp6v0b, Cpm, Dnaaf4, Nenf, Angptl4, Ncor2, Sugp2, Cnn3, Clstn1, Dusp14, Dhfr, Pak1ip1, Dhx40, Nr6a1, Mmp25, Agfg1, B4galnt3, Lcmt2, Acad10,
Dennd2c, Letmd1, Ccnk, Papolg, Rrp8, Ccdc116, 4933408J17Rik, Bcl2l12, Vps9d1, Spdye4b, Wnt9a, Tmem116, Mlxipl, Rasa2, Mtnd2, Pfkl, Ube2l3, Cuedc1, Odad2, Prr16, Cycs, Fam98c, Zfp395, Plcg1, Gcnt1,
Pcgf5, Pnpt1, Ppp2r5b, Cdk10, Zbtb14, Mras, Or6c213, Naa20, Lrrc56, Bod1, Acbd6, Ercc6l2, Dusp3, Id4, Rsf1, H1f4, Slc35c1, Hus1b, F2rl1, Rab11fip5, Gad2, Igf2bp1, Susd1, Tmem191, Nabp2,
Slc25a26, Slc7a7, Nsmf, Brca2, Otud1, Zeb2, Ksr1, Dbil5, Aimp2, Ggnbp1, Ahdc1, Tcf7l2, Ankhd1, Cbs, Rhoa, Akap1, Adamtsl5, Ptpn5, Prkacb, Erlec1, Pgam1, Cfap69, Tcp1, Trpm3, Tfap4,
Ogdh, Crtac1, Actrt3, Tmem60, Celsr2, Tubb5, Lrig2, Nrn1, Atp6ap2, Cplx1, Etfa, 9930022D16Rik, Cdh15, Mpc1, Agap1, Ube3c, Irf1, Cnbp, Rpl22l1, Rpl10a, Slc30a1, Ccsap, Utp4, Phactr4, G3bp2,
Slco2a1, Gnb1l, Senp5, Arhgap42, Nr1h2, Spring1, Myocos, Glis3, Pear1, Ets2, Tmem161a, Cdhr4, Kdm4d, Tex19.1, Rprml, Marchf1, Cyb561d2, Slc46a3, Cblc, Etv3, Vpreb1a, Prrt3, Gm10306, Ppp1r3e, Elp2,
Capn15, Tsacc, Gprc5c, Ppl, Psma2, Gm20503, Gtf2b, Plekhd1, Gtf2a1, Fuom, Raver2, Exoc1l, Mep1a, Asb7, Spata33, Pcnx3, Fsd1l, Gpsm1, Lsm14b, Ttc7, Rpl29, Taf1a, Hspa2, Egflam, Dennd6a,
Appl2, Ankle1, Slc30a9, Slc4a2, Dhps, Kyat1, Fgf15, Skp2, Fam3c, Prickle1, Cldn5, Ptpn4, Itpr3, Map3k7, Ctbp2, Kif20b, Grcc10, Mrpl15, Snap47, Ptk2b, Eif2ak4, Cpa2, Helq, Atl3, Pus1,
Hdgfl1, Sptlc1, Ss18, Mettl8, Syndig1, Gabre, Zgrf1, Cmc1, Pcyox1, Rufy2, Rpa1, Limd1, Marchf11, Bhlhe40, Prdm13, Lrrc45, Rab6b, Selenom, Setd1a, Tmem178, Trim62, Med12, Mapk15, Ebag9, Gab3,
Sdf2, Bace2, Tunar, Dcaf17, Tbrg4, Qtgal, Bcam, Rgs20, Htr5a, Vps29, Nbea, Rnpc3, Prkg1, Col4a2, Kndc1, Il18r1, Zfp326, Stmn1, Mpnd, Ptges3, Gm26938, Syt7, Zdhhc4, Lrriq1, Itm2c,
Ttc13, Tubgcp3, Zfp367, Tbkbp1, Tsga10ip, Mtmr10, Ssu72, Arl8a, Adamts20, Pate2, Whr1, Prorsd1, Arf2, Tsku, Dpagt1, Cdc40, Gyg1, Smpd4, Cntn2, Slc10a7, Dixdc1, Dhx15, Eif3a, Dennd1a, Fancd2,
Slx4ip, Btg2, Fto, Dlx5, Ppia, Ndufa12, Stc1, Hdac11, Mynn, Marchf5, Rad1, Prpsap2, Syt5, Evc, Rab11a, Dennd4b, Klhl20, Cript, Rbms1, Adamts8, Rnf44, Tmem138, Poc1b, Eya1, Iqank1,
Gli3, Ggct, Zfp513, Cntn5, Ddx55, Meiosin, Mus81, Bnc2, Hnrnpa2b1, Ccnq, Blcap, Egln1, Ikbip, Tmem135, Ccdc138, Ext2, Nras, Plaat1, 2810408A11Rik, Prkdc, Lrtm2, Cutc, Efnb2, Bcat2, Prss50,
Dnaaf10, Tmem145, Chchd4, Csf1, Vav3, Mrps33, Capza2, Tmem168, Tcea1, Sanbr, Ywhaz, Cep76, Rhot2, Catsper2, Gnl3l, Sgpp2, Zfp385b, Slc7a2, Mapk1, Rbm18, Ighmbp2, Rngtt, Atp23, Kat6b, Ahnak,
Kcnq2, Nsmce2, Ccdc137, Tmem108, Adgrf4, Lhfpl6, Akr7a5, Vash1, Puf60, Arhgef12, Fam228b, Hnrnpul1, Rplp1, Ccdc33, Fndc3b, Clptm1l, Exosc8, Cpt2, Paqr8, Lrp12, Tns3, Iqcg, Sipa1l3, Baz1b, Lamb2,
Esf1, Tanc1, Gpr137, Zbtb4, Trappc1, Pamr1, Tll2, Zfyve28, Hk1, Pstpip1, Pkn1, Poglut1, Eeig1, Stk35, Rpl23, Col17a1, Pacs2, Gmps, Rps15a, Abtb1, 4930558K02Rik, Nfatc2, Rnf115, Pipox, Efemp1,
Dyrk3, Las1l, G3bp1, Ubac2, Dbndd2, Alg12, Rbak, Slc6a20a, Ndufs7, Spdef, Map7d2, Amotl1, Phc2, Mex3b, Cavin3, Cox18, Tardbp, Plp2, Ugp2, Pick1, Shcbp1l, Rnf227, Man1a, Foxred2, Gpx3,
Fmn2, Henmt1, Ccdc88a, Cfap45, Clcn6, Shb, Plec, Lamtor2, Mavs, Pgrmc1, Mindy1, Coq5, Prelid1, Cadm2, Cd151, Acp6, Ccr9, Entrep3, Mafk, Ect2l, Chuk, Mpc2, Inca1, Myl4, Gulp1,
Zdhhc7, Tead2, Stox2, Brap, Serhl, Rtn4ip1, Spred2, Rybp, H2ac21, 9030612E09Rik, Ppih, Emb, Adgre5, Pbx3, Arl2bp, Hykk, Golim4, Tbc1d25, Ccn2, Pcdh11x, Lsm2, Dnajc28, Shfl, Bcas1, Cbx6,
Wasf1, Vamp2, Ctnnb1, Tepsin, Ppp2r2d, Mpp3, Sorbs2, Syngap1, Gca, Dlg5, Alg1, Aldh16a1, Dusp1, Erich1, Med21, Erc1, Mpped2, Gcc2, Pgap2, Mrpl13, Zmynd12, P3h2, Tcf12, 7530416G11Rik, Robo1,
Slc44a3, Pja2, Tbca, Kars1, Dtd2, Srl, Nrgn, Dctn6, Ptges2, Arhgap26, Fxr1, Mettl21a, Npy5r, Soat1, Zc3h3, Psmg2, Adrb2, Cspp1, Sco1, Rnpepl1, Fktn, Bbx, Aatf, Mad2l2, Tmem175,
Ica1, Snrnp48, Tnfrsf12a, Cyyr1, Kcnma1, Ndc1, Yap1, Ndufaf6, Cast, Polr1d, Psmb4, Bcl2, Slc30a6, Bcor, Arhgef5, Dpp6, Thop1, Abcc10, Med22, Bmp2, Upp2, Bcl6b, Ssr3, Rps4x, Copa,
Zfp936, Gm11168, Gm10190, Ccdc12, Gm10775, Tagln, Slc39a4, 4930519P11Rik, Col6a2, Virma, Phospho2, Tmem198b, Enkur, Cfap298, Cdk16, Kctd3, Lamp5, Stat6, Rad9b, Fibp, Unkl, Aarsd1, Xtbd1, Cadm4, Trim67,
Ifrd1, Qng1, Tfdp1, Sec24d, Acbd4, Pde11a, Paqr5, Gfm2, Lgals3bp, Rpl6, Cenpt, Dipk1b, Osbpl1a, Fbxo4, Apba1, Amot, Krt5, Bri3, Tnip1, Unc5b, Pitpna, Raly, Nsmce4a, Atf1, Lztfl1,
Grm4, Uba52, Mettl24, Dhx34, Faf1, Pigw, Atp8a1, P2ry1, Cabin1, Mecr, Fbln2, Mxd4, Cyp51, Slc67a2, Alkbh4, Pax2, Crtc1, Lyrm4, Sf3a2, Pwwp2b, Septin10, Gsto1, Tubgcp4, Fam187b, Gch1,
Proser1, Csmd3, Amfr, Mms22l, Dync2h1, Socs6, Cacng2, Cstf2t, Rnf111, Chrdl2, Ints2, Carnmt1, Taf5l, Ascc3, Stra6, Cenpn, Smg9, Mt1, Sp2, Spaca9, Snapc2, Noto, Cars1, Mrap2, Rtn1,
Spg21, Bnip1, Cdc42se2, Slc25a1, Mid1ip1, Bcar3, Zfp511, Purg, Zfp704, Fkbp9, Copz1, Gdf15, Poldip3, Med29, Zfp568, Dcun1d5, Spata20, Epn2, Extl1, Kdm4c, Pcca, Banp, Cebpzos, Wbp11, Clec1b,
Xpnpep1, Asb13, Tktl2, Epha1, Lmln, Prmt7, Tkt, Hspb6, Il11ra1, Dennd6b, Rgl2, Naa15, Set, Abra, Enpp1, Usp28, H13, Dok2, Anapc10, Dll1, Esyt1, Gpr27, Zmiz1, Fkbp15, Myrf,
Stxbp3, Srr, Pde7a, Shprh, Cyp1a1, Cdkn2a, Kcnd3, Cimap1b, Zfp7, Atp2c1, Prr14l, Cluh, Slk, Olfml2b, Dnajc16, Grb14, Safb, Rln3, Pigm, Acbd3, Plekha4, Vps35, Trp53bp2, Bud31, Fubp1,
Ramp2, Timmdc1, Ypel1, Cep152, Asic3, Tm2d2, Gm10719, Plbd2, Cep55, Bcat1, Supt5, Ptprn, Ttc41, Triqk, Mrpl43, Atp12a, Rxra, Fgfr1op2, Trank1, Stk32a, P3h4, Traf5, Trip10, Hps3, Cd164l2,
Rapgef2, Exosc10, Osmr, Eef2, Cnpy1, Mcm3ap, Trps1, Agbl2, Htra2, Tuba1a, Rc3h1, Foxl3, Zbtb24, Stag1, Slc35h1, She, Eprs1, Prok2, Cracd, Pkn2, Mtnr1a, Phactr2, Arfgef1, Sack1g, Kcmf1,
Tead3, Chd3, Ywhab, Pcp4, Ino80b, Ttll12, Ppp1r15a, Urgcp, Tmem123, Pgk1, Exo1, C1galt1, Arid2, Ilk, Crcp, Oma1, Kcnk6, Txndc5, Asz1, Cfap61, Ngb, Cep126, Zfp672, Krt86, Dnlz,
Pik3c2a, Mapk8ip3, Nup205, Btbd8, Tmem275, Psap, Bri3bp, Ppp1cc, Atp6v1c1, Rspo4, Snx3, Rai1, Cpsf6, Pld1, Neurl4, Cemip, Bdp1, Sri, Eefsec, Fam114a1, Rrp7a, Cep85l, Slc5a5, Zfp346, Syncrip,
Tcf23, Apbb1, Tpst1, Mprip, Tmem267, Hip1r, Mplkip, Riox2, Eno4, Lrpprc, Cdc42ep3, Ino80, Gnas, Serinc5, Dock8, Naa30, Rab3d, Zfp184, Pkn3, Cenpf, Cyp2u1, Espl1, Vdr, Poldip2, Epha7

Transcription factor: Lmnb1 (lamin B1)
